# separase-securin complex

Organism: Homo sapiens
Source: Enrichr library Jensen COMPARTMENTS
Set type: proteins located in a subcellular compartment
Resource: http://compartments.jensenlab.org/

Genes (16):
- HBA1 (hemoglobin subunit alpha 1)
- GATA4 (GATA binding protein 4)
- PTTG1 (PTTG1 regulator of sister chromatid separation, securin)
- RAD21 (RAD21 cohesin complex component)
- CD68 (CD68 molecule)
- CDK1 (cyclin dependent kinase 1)
- ESPL1 (extra spindle pole bodies like 1, separase)
- TLR1 (toll like receptor 1)
- PHGDH (phosphoglycerate dehydrogenase)
- TLR6 (toll like receptor 6)
- WEE1 (WEE1 G2 checkpoint kinase)
- PTPRC (protein tyrosine phosphatase receptor type C)
- ITGAD (integrin subunit alpha D)
- TLR2 (toll like receptor 2)
- MASTL (microtubule associated serine/threonine kinase like)
- NKX2-1 (NK2 homeobox 1)
